Organism: Rattus norvegicus
Source: Gene Ontology annotations
Aspect: molecular function
Evidence codes: IBA biological aspect of ancestor

Genes annotated directly (2):
- Ucn2 (urocortin 2): enables, IBA
- Ucn3 (urocortin 3): enables, IBA

Further genes annotated to more specific terms (5):
- Col7a1 (collagen type VII alpha 1 chain)
- Crh (corticotropin releasing hormone)
- Gnao1 (G protein subunit alpha o1)
- Gnas (GNAS complex locus)
- Ucn (urocortin)

GO term: corticotropin-releasing hormone receptor binding
Binding to a receptor for corticotropin-releasing hormone (CRH), a polypeptide hormone involved in the stress response. It is released by the hypothalamus and stimulates the release of corticotropin by the anterior pituitary gland.
Identifier: GO:0051429
Synonyms: corticotropin releasing factor receptor binding; corticotropin-releasing factor receptor binding; CRF receptor binding; CRH receptor binding; CRHR binding
Parent terms: is a peptide hormone receptor binding; is a neuropeptide receptor binding
Child terms with annotated genes: corticotropin-releasing hormone receptor 1 binding (4); corticotropin-releasing hormone receptor 2 binding (5)
